GO term: RNA NAD+-cap (NAD+-forming) hydrolase activity
Species: Saccharomyces cerevisiae S288C
Database: Gene Ontology annotations
Description: Catalysis of the reaction: a 5'-end NAD+-phospho-ribonucleoside in mRNA + H2O = a 5'-end phospho-ribonucleoside in mRNA + H+ + NAD+.
Identifier: GO:0110152
Synonyms: RNA NAD-cap (NAD-forming) hydrolase activity
Parent terms: is a hydrolase activity, acting on acid anhydrides, in phosphorus-containing anhydrides; is a catalytic activity, acting on RNA
Aspect: molecular function
Evidence codes: IEA electronic annotation; ISS sequence or structural similarity

Genes annotated directly (2):
- RAI1 (decapping nuclease): enables, ISS; IEA
- DXO1 (Dxo1p): enables, ISS
